Organism: Mus musculus
Source: miEAA, GO Annotations indirect mature

microRNAs (4):
- mmu-miR-190a-5p
- mmu-miR-205-5p
- mmu-miR-712-5p
- mmu-miR-7b-5p

microRNA set: positive regulation of protein localization to nucleolus (GO:1904751)
